GO0007213 g protein coupled acetylcholine receptor signaling pathway
Homo sapiens, miEAA, miRWalk GO mature

microRNAs (22):
hsa-let-7b-5p, hsa-miR-1-3p, hsa-miR-101-3p, hsa-miR-103a-3p, hsa-miR-106a-5p, hsa-miR-107, hsa-miR-124-3p, hsa-miR-148b-3p, hsa-miR-155-5p, hsa-miR-16-5p, hsa-miR-17-5p, hsa-miR-196b-5p, hsa-miR-26b-5p, hsa-miR-30a-5p, hsa-miR-30c-5p, hsa-miR-30d-5p, hsa-miR-30e-5p, hsa-miR-423-5p, hsa-miR-589-3p, hsa-miR-877-3p, hsa-miR-92b-3p, hsa-miR-935
